GO term: regulation of acute inflammatory response to antigenic stimulus
Species: Homo sapiens
Database: Gene Ontology annotations
Description: Any process that modulates the frequency, rate, or extent of an acute inflammatory response to an antigenic stimulus.
Identifier: GO:0002864
Parent terms: is a regulation of acute inflammatory response; is a regulation of inflammatory response to antigenic stimulus
Regulates: regulates acute inflammatory response to antigenic stimulus
Child terms with annotated genes: negative regulation of acute inflammatory response to antigenic stimulus (5); positive regulation of acute inflammatory response to antigenic stimulus (5); regulation of hypersensitivity (6)
Aspect: biological process
Evidence codes: IEA electronic annotation; ISS sequence or structural similarity

Genes annotated directly (1):
- PLA2G2D (phospholipase A2 group IID): involved in, ISS; IEA

Further genes annotated to more specific terms (11):
- CCR7 (C-C motif chemokine receptor 7)
- SELENOS (selenoprotein S)
- BTK (Bruton tyrosine kinase)
- NPY (neuropeptide Y)
- FCGR2B (Fc gamma receptor IIb)
- MIR302E (microRNA 302e)
- HLA-E (major histocompatibility complex, class I, E)
- ZP3 (zona pellucida glycoprotein 3)
- FUT7 (fucosyltransferase 7)
- NPY5R (neuropeptide Y receptor Y5)
- PARK7 (Parkinsonism associated deglycase)
